# N6-methyl-AMP deaminase activity

Organism: Arabidopsis thaliana
Source: Gene Ontology annotations
Aspect: molecular function
Evidence codes: IDA direct assay; IEA electronic annotation

Catalysis of the reaction: H+ + H2O + N6-methyl-AMP = IMP + methylamine. Can also use N6-methyl-dAMP as a substrate.

Genes annotated directly (1):
- AT4G04880 (adenosine/AMP deaminase family protein): enables, IDA PMID:29884623; IDA (has input N(6)-methyl-AMP(2-); has output IMP(2-); part of toxic metabolite repair) PMID:40840445; IDA (has input CHEBI:235457; has output IMP(2-); part of toxic metabolite repair) PMID:40840445; IDA (has input N(6)-(dimethylallyl)adenosine 5'-phosphate(2-); has output IMP(2-); part of toxic metabolite repair) PMID:40840445; 1 more

Identifier: GO:0062154
Synonyms: MAPDA; N6-mAMP deaminase activity; N6-methyl-AMP/dAMP aminohydrolase
Parent terms: is a deaminase activity
